Organism: Homo sapiens
Source: miEAA, GO Annotations indirect mature

microRNAs (15):
- hsa-miR-204-3p
- hsa-miR-3192-5p
- hsa-miR-3692-3p
- hsa-miR-3925-3p
- hsa-miR-421
- hsa-miR-4314
- hsa-miR-4646-5p
- hsa-miR-505-3p
- hsa-miR-619-5p
- hsa-miR-627-3p
- hsa-miR-6506-5p
- hsa-miR-676-5p
- hsa-miR-6832-3p
- hsa-miR-7159-5p
- hsa-miR-766-3p

microRNA set: chemokine production (GO:0032602)
